Transcription factor: SCRT2 (scratch family transcriptional repressor 2)
Species: Homo sapiens
Database: ChEA3 tissue library, prostate
Content: genes co-expressed with the factor in samples of this tissue

Co-expressed genes (300):
BPIFA4P, TM4SF4, APOC3, ACTL6B, SLC26A7, FABP1, CFHR2, CREB3L3, APOC4-APOC2, APOA2, APCS, FABP7, APOH, RP4-608O15.3, TF, TFAP2B, CPB2, RP11-16E18.1, AFM, VTN, HP, CDH17, F9, LBP, CPLX2,
C9, OTC, ALDOB, RBP4, CRP, SLC2A2, C3P1, ST18, PGGHG, ADGRG2, AHSG, ITIH1, SNAP25, SCGB1D1, HPX, FGG, KNG1, C8A, FGB, CFHR5, CYP3A4, SI, SCRT1, GC, IGHV3-22,
SERPINC1, SERPINA1, FGL1, PLG, GYS2, PROC, CNTFR, ITIH2, FGA, SERPINA6, F2, BAAT, AMBP, ANGPTL8, ITIH3, PAH, CCDC74B, HILPDA, CYP2C8, SDS, ORM2, TAT, NRBP2, STAC2, HAO1,
UNC13A, RP11-690G19.4, WDR97, ITIH4, PCK1, HAL, RUNDC3A, CCDC74A, UGT1A3, SAA4, BPIFB2, ASGR2, PRKCG, ZNF623, SCGB1D2, SLC25A47, PRAP1, TPD52, IGFBP1, C4BPA, SLC22A7, APOA5, SERPINA4, BMP10, CYP8B1,
PRODH2, FOXJ1, E2F5, SLCO1B1, HPD, LRRCC1, AKR1C4, APOA4, KCNH6, GDAP1, SEZ6, CTNNA2, SLCO5A1, TRAM1, ARG1, LPA, TTR, AR, TMEM179, SGK2, OTUD6B, SYBU, KIFC2, C8B, G6PC1,
APOC2, RLN3, FOXA3, ASIC3, EMC2, AADAC, RP4-799G3.2, SLC17A2, PKHD1, TFR2, APOB, AGT, GFUS, MUC16, ABCB4, CH507-152C13.3, MTSS1, TM4SF5, DSCAM, HRG, CRYAA, ATP6V1C1, MBL2, ARHGAP39, AZIN1,
FOXN4, MOGAT2, CFC1, AGXT, RIMS2, PPP1R1A, DNAI1, SCG3, GAPDHP38, SOCS2P1, LPL, DNAH2, RP11-404G16.2, SERPINA11, SLC28A1, KRTAP3-3, RP11-191H23.1, MAT1A, XKR7, PRLR, POLR2K, EBAG9, CFHR1, INSM2, KIAA0319,
MROH1, TATDN1, MTCL3, HNF4G, STAU2, ABCC8, VGF, NCAN, CXCL9, SLC17A4, RP11-771F20.1, RNF139, SLFN13, PDIA2, ATP1A3, BSN, USH1C, INS-IGF2, TM6SF2, CPS1, A1CF, RTP3, SIGLEC18P, SYP, TFAP2D,
CD300A, MCHR1, C4B, RP11-5A11.1, SCGB2A1, TERF1, GMPR, SERPINF2, HNF4A, SLC13A5, NR1H4, MRPS28, PUDPP1, SLC43A3, ZNF707, NAPB, ADCK5, CPN1, ODAD1, CRYAB, PLEKHG4B, PALM2AKAP2, TNIK, BPIFB4, ACSBG1,
LHFPL4, MGAT3, TRBV7-9, MAGEH1, C6, SYCP2, RAB39A, SLC25A32, GCGR, PPP1R16A, NDUFB9, FETUB, RP11-5A11.2, USP51, UNC79, F11, ST6GAL1, RIMBP2, CYP4A11, CYP2E1, CHST9, TMEM65, CA9, NID1, GZMB,
LRTM2, PAX5, KIAA0408, PCSK5, CYP4B1, SMLR1, TAAR3P, CTNND2, HTR4, VLDLR, ELOC, CCDC102B, RP11-468N14.7, GU182357.5, FYTTD1P1, COLEC11, ASGR1, TMEM145, LRRC14, ACAA2, ASRGL1, KIR2DL4, OR2H1, NRBF2P1, LHFPL3,
AC006326.3, RNF19A, CADPS, FAM234B, GALNTL5, NXPH1, COL6A5, BEX1, MCEMP1, DPYSL5, CT47A12, CIMIP1, SPMIP7, CEP44, CP, RBIS, AE000660.4, CACNA1G, OPLAH, CPSF1, LACTB2, C2, OTOG, TMEM202, HAUS1P3
